Organism: Homo sapiens
Source: MSigDB 2026.2.Hs, GO cellular component

Members (178):
SAMD10, CNP, RNF31, STAC3, GNAQ, PTEN, ALOX15, GNA14, TIRAP, MYH10, RGS20, SPTB, GNA12, STAC2, MYD88, BAIAP2, GNG12, TGM3, ACP1, GNAS, SNX5, JAK2, LILRB4, BIRC2, TRAF6,
GNB5, OSBPL2, CHUK, GEM, RAB21, NLRP10, RASGRP4, GNG8, DNAJA3, DSG1, RGS16, EPN3, GNA13, MAP2K2, RHOA, RGS8, JAK3, JAK1, TH, PLCD1, GNAI3, DIABLO, MCF2L, RASA3, GNG5,
SYT6, ANK1, GNB1, GNAT2, PRMT8, RGS13, LDLRAP1, S100A6, KRAS, RGS1, GM2A, PTPRC, ESYT2, SYAP1, AP2A1, CACNB4, RYR2, SHROOM4, RGS21, GNGT2, SPTA1, TRAF2, GNAO1, FER, ATP2C2,
PTPN4, GNG4, TRAF5, PTPN7, RGS4, GNAT3, RACGAP1, GNA11, CNR2, PTPN3, GNG7, LITAF, FADD, MYO1F, GNG3, MYH9, ASPSCR1, GNAL, EFCAB7, PGM5, SLC4A1, PITPNM2, TRAF3, CDH1, GNG5B,
RGS19, AP2S1, KAT2A, FES, CARMIL2, NTSR1, AP2A2, RGS5, TRAF3IP2, CHMP4A, SOCS3, CHMP4BP1, LYN, GNB4, GNG14, CGAS, PALM, PLEKHA4, CYLD, KCNAB2, GNA15, GNG11, AKAP5, CDK16, CYTH1,
CD2, GNAI2, G6PD, IQGAP1, GNAT1, GNG2, GNAI1, TYK2, C2CD2L, NPHS2, PLCD3, DLG1, HTRA2, PKP4, TRADD, AJAP1, PPP3CA, KCNAB1, HCK, IKBKB, GNB3, RGS2, PLCD4, MIEN1, FERMT2,
AP2M1, KIT, STAC, GNG10, PPP1R9B, CHMP4C, RGS17, ADCY3, CHMP4B, GNAZ, GPR88, PTP4A1, SAMD12, SNX18, JUP, ESYT3, NCF1, GNB2, AP2B1, GPHN, MYZAP, FARP1, CHMP7, RGS18, PTPN22,
GNGT1, KCNIP1, GNG13

Gene set: GOCC_CYTOPLASMIC_SIDE_OF_PLASMA_MEMBRANE
cytoplasmic side of plasma membrane
Exact source: GO:0009898
